checkpoint clamp complex
Gallus gallus, Gene Ontology annotations

Conserved heterotrimeric complex of PCNA-like proteins that is loaded onto DNA at sites of DNA damage.

Identifier: GO:0030896
Synonyms: CCC; Rad9-Hus1-Rad1 (9-1-1) clamp complex
Parent terms: is a nuclear protein-containing complex; part of condensed nuclear chromosome
Aspect: cellular component
Evidence codes: IBA biological aspect of ancestor; IEA electronic annotation

Genes annotated directly (3):
- HUS1 (HUS1 checkpoint clamp component): part of, IEA; IBA
- RAD9A (RAD9 checkpoint clamp component A): part of, IEA
- RAD9B (RAD9 checkpoint clamp component B): part of, IEA; IBA
